# Gaucher's disease type IIIC

Organism: Danio rerio
Source: Alliance of Genome Resources disease annotations
Evidence codes: IEA electronic annotation; TAS traceable author statement

A Gaucher's disease type III characterized by additional presence of cardiovascular calcifications that has material basis in homozygosity for an asp409-to-his (D409H) mutation in the GBA1 gene on chromosome 1q22.

Associated genes (1):
- gba1 (glucosylceramidase beta 1): implicated, TAS (hg134) PMID:36476416 | implicated via orthology, IEA based on GBA1 (Hsa)

Identifier: DOID:0112250
Synonyms: cardiovascular Gaucher disease; Gaucher disease-ophthalmoplegia-cardiovascular calcification syndrome; Gaucher disease type 3C; Gaucher disease type IIIc; Gaucher-like disease; GD3C
Parent terms: is a Gaucher's disease type III
